microRNA set: UGUGCGG
Species: Rattus norvegicus
Database: miEAA, miRBase Seed family mature

microRNAs (1):
rno-miR-147
